serine C-palmitoyltransferase activity (GO:0004758)
Mus musculus, miEAA, GO Annotations indirect mature

microRNAs (2):
- mmu-miR-15a-5p
- mmu-miR-451a
